Organism: Rattus norvegicus
Source: miEAA, miRTarBase mature

microRNAs (1):
rno-miR-9a-5p

microRNA set: Brd4
